Organism: Homo sapiens
Source: Enrichr library Rummagene signatures
Set type: gene sets mined from supplementary tables of open-access papers
Resource: https://rummagene.com/

Labelled down (22):
- DAPK1 (death associated protein kinase 1)
- KAT2B (lysine acetyltransferase 2B)
- RPL10L (ribosomal protein L10 like)
- MAML2 (mastermind like transcriptional coactivator 2)
- MEAF6 (MYST/Esa1 associated factor 6)
- CABYR (calcium binding tyrosine phosphorylation regulated)
- NAALADL2 (N-acetylated alpha-linked acidic dipeptidase like 2)
- FBXO32 (F-box protein 32)
- KLHL27 (kelch like family member 27)
- SLC38A9 (solute carrier family 38 member 9)
- SEMA3F (semaphorin 3F)
- NUP54 (nucleoporin 54)
- PIGR (polymeric immunoglobulin receptor)
- EFS (embryonal Fyn-associated substrate)
- CKLF (chemokine like factor)
- COL5A1 (collagen type V alpha 1 chain)
- CDS2 (CDP-diacylglycerol synthase 2)
- HBA1 (hemoglobin subunit alpha 1)
- NRF1 (nuclear respiratory factor 1)
- HBA2 (hemoglobin subunit alpha 2)
- ATP6V0A4 (ATPase H+ transporting V0 subunit a4)
- TXNIP (thioredoxin interacting protein)

Gene list: PMC4960540-srep30217-s5.xls-VD metabolism-STAMBOLSKY RESPONSE TO VITAMIN D3 DN
Study: PMC4960540
